RNA Polymerase III Transcription Initiation From Type 1 Promoter
Homo sapiens, Harmonizome dataset Reactome Pathways 2024

Link: https://reactome.org/PathwayBrowser/#/R-HSA-76061
Set type: pathway
Association: protein-pathway associations from curated pathways
Measurement: association by literature curation

Genes (28):
BRF1, GTF3C5, GTF3C1, GTF3C4, GTF3A, POLR3K, POLR3H, POLR2F, POLR2L, POLR3C, POLR3B, POLR3A, POLR3GL, GTF3C3, POLR3F, GTF3C2, POLR3D, POLR2K, POLR1D, GTF3C6, POLR2E, BDP1, POLR3E, CRCP, TBP,
POLR1C, POLR2H, POLR3G
